Organism: Mus musculus
Source: Enrichr library MGI Mammalian Phenotype Level 4 2024
Set type: genes associated with a phenotype
Resource: http://www.informatics.jax.org/

Genes (20):
- Arhgap33 (Rho GTPase activating protein 33)
- Arx (aristaless related homeobox)
- Bhlhe22 (basic helix-loop-helix family, member e22)
- Braf (B-Raf proto-oncogene, serine/threonine kinase)
- CHRFAM7A
- Cul3 (cullin 3)
- Dlg3 (discs large MAGUK scaffold protein 3)
- Dyrk1a (dual-specificity tyrosine phosphorylation regulated kinase 1a)
- Elp2 (elongator acetyltransferase complex subunit 2)
- Ephb1 (Eph receptor B1)
- Esr2 (estrogen receptor 2 (beta))
- Fyn (Fyn proto-oncogene, Src family tyrosine kinase)
- Kcnq2 (potassium voltage-gated channel, subfamily Q, member 2)
- Mapt (microtubule-associated protein tau)
- Nfix (nuclear factor I/X)
- Pogz (pogo transposable element with ZNF domain)
- Tuba1a (tubulin, alpha 1A)
- Tubb2a (tubulin, beta 2A class IIA)
- Tubb2b (tubulin, beta 2B class IIB)
- Wdfy3 (WD repeat and FYVE domain containing 3)

Gene list: Abnormal Somatosensory Cortex Morphology MP:0000859
